T cell, Molar
Homo sapiens, CellMarker 2.0

Cell Ontology: CL:0000084
Papers: A single-cell interactome of human tooth germ from growing third molar elucidates signaling networks regulating dental development. Cell & bioscience 2021 (PMID 34600587)
Tissue: Molar
Condition: normal

Marker genes (2):
- CD3E (CD3 epsilon subunit of T-cell receptor complex): experiment (PMID 34600587)
- CD69 (CD69 molecule): experiment (PMID 34600587)
